Organism: Homo sapiens
Source: MSigDB 2026.2.Hs, GO biological process

Members (52):
RAP1BL, FBP1, SLC8A3, ITPR2, GATA1, CRHBP, AKAP7, GOT1, RAPGEF3, PDE4D, CRTC2, STC1, EEF2K, KCNE1, KCNQ1, AANAT, PDE2A, APP, SLC26A6, IGFBP5, ASS1, RAPGEF1, RAP1A, PKD2, SLC5A5,
CPS1, TIFAB, CRTC3, RAP1B, SCX, ZFP36L1, AHR, AQP9, SLC26A3, AKAP6, HCN4, ATP5PO, INHBB, HCN1, RAPGEF2, CRTC1, HCN2, WT1, AQP8, DMTN, AKAP9, HCN3, PENK, AQP1, CFTR,
SRD5A1, INPP5K

Set: GOBP_CELLULAR_RESPONSE_TO_CAMP
cellular response to cAMP
Exact source: GO:0071320
